Organism: Homo sapiens
Source: Enrichr library Rummagene signatures
Set type: gene sets mined from supplementary tables of open-access papers
Resource: https://rummagene.com/

Labelled down (188):
KLF4, GFRA3, F13B, SCG2, GCLM, CYP4F3, UGDH, P2RY2, ABCG1, NR0B2, NQO2, RAP1GAP, TJP3, ALDH1A1, CYP1A1, CYP4F12, TRIM16L, CHRNA7, GSDME, KIF1A, PGD, VTN, NAALADL1, GSTM3, HEPACAM2,
NTNG2, ARX, TTR, REG4, RHPN2P1, KLK1, NQO1, TRIM40, AKR7A2, SPRED2, SCN4B, GSTA1, GCKR, MSMB, CASR, BAMBI, AHCYL2, CHODL, TRIM16, AKR1C2, HSD17B2, SCG5, GAST, TBC1D2, TRIM15,
AGXT2, SLC5A12, TPPP3, PTPRD, TPSAB1, NR3C2, CDKN2A, SST, DMRTA1, NCKAP5, SRXN1, GADD45A, ALDH3A1, USP2, AKR1C3, ME1, HAP1, PCSK9, EPHB6, LDHD, DEFB131B, ASGR1, SH3YL1, TINAG, SPINK4,
CYP2D6, PTPRH, RGS2, ITLN2, PCLO, MMP9, APOH, TRHDE, TMED6, BAIAP2L2, TM4SF4, SLC23A3, AKR1C1, SGK2, SLC5A4, KCNH6, TMEM198, EPHA2, CACNA1A, ABCG2, GATM, UGT3A1, RPL39, ANXA13, PIM1,
MAFG, RASA4, ENTPD5, LRRC66, C5, CYP4V2, ITLN1, SEMA6B, UGT3A2, CYP4F11, RGS4, SGMS2, NUDT2, AKR1B15, PNPLA3, CD55, AKR7A3, CLCN5, TRPV3, ARHGEF5, RASA4B, CHRFAM7A, ANXA10, PELI2, DEFB131A,
GSTA5, SCD, DBNDD1, CDKN2B, AKR7L, APOD, KCNK16, TXNRD1, PDPR, F5, CYP4F2, SULF1, FZD5, AKR1B10, HCN4, PPARG, CYP2D7, GSTA3, SREBF1, A1CF, THRB, CPE, CACNA2D1, CKMT1B, IFRD1,
CDKL1, CKMT1A, LHPP, TMEM190, TPSB2, CTH, PRKN, TNFSF15, SLC26A3, FAM184A, GSTA2, ABCB6, CCL24, ATOH1, ESCO2, MYLIP, AKR1C4, ALDH3A2, PAX6, PAPSS2, ZFPM1, BTNL2, TMPRSS15, TRPM6, CAPN9,
PDE8B, MTRF1L, XKR9, SYT7, ACSL1, GIP, RHPN2, ENTPD8, RBP4, MPST, SERPINB5, TP53INP2, EPHX1

Set: PMC7061489-NIHMS1529571-supplement-1529571 Supp Tab2.xlsx-intestine DEGs down-Unnamed 4
Study: PMC7061489
